Organism: Canis lupus familiaris
Source: Gene Ontology annotations
Aspect: molecular function
Evidence codes: IBA biological aspect of ancestor; IEA electronic annotation

Genes annotated directly (1):
- MRI1: enables, IEA; IBA

GO term: S-methyl-5-thioribose-1-phosphate isomerase activity
Catalysis of the reaction: S-methyl-5-thio-alpha-D-ribose 1-phosphate = S-methyl-5-thio-D-ribulose 1-phosphate.
Identifier: GO:0046523
Synonyms: 5-methylthioribose-1-phosphate isomerase activity
Parent terms: is a intramolecular oxidoreductase activity, interconverting aldoses and ketoses
